Organism: Homo sapiens
Source: DisGeNET, all sources
Class: Mental or Behavioral Dysfunction

Score 0.3 or more (139):
- SHANK3 (SH3 and multiple ankyrin repeat domains 3)
- NAGLU (N-acetyl-alpha-glucosaminidase)
- SHANK2 (SH3 and multiple ankyrin repeat domains 2)
- ADK (adenosine kinase)
- PARP1 (poly(ADP-ribose) polymerase 1)
- ADRA2B (adrenoceptor alpha 2B)
- APC (APC regulator of Wnt signaling pathway)
- ASCL1 (achaete-scute family bHLH transcription factor 1)
- BDNF (brain derived neurotrophic factor)
- CA8 (carbonic anhydrase 8 (inactive))
- CALCA (calcitonin related polypeptide alpha)
- CASP2 (caspase 2)
- CCNA2 (cyclin A2)
- ENTPD1 (ectonucleoside triphosphate diphosphohydrolase 1)
- SLC31A1 (solute carrier family 31 member 1)
- DCC (DCC netrin 1 receptor)
- DYNC1H1 (dynein cytoplasmic 1 heavy chain 1)
- DNMT3A (DNA methyltransferase 3 alpha)
- EEF1B2 (eukaryotic translation elongation factor 1 beta 2)
- FASN (fatty acid synthase)
- FGFR2 (fibroblast growth factor receptor 2)
- FOXG1 (forkhead box G1)
- FMR1 (fragile X messenger ribonucleoprotein 1)
- FOLR1 (folate receptor alpha)
- GAMT (guanidinoacetate N-methyltransferase)
- GNAS (GNAS complex locus)
- GRIN2B (glutamate ionotropic receptor NMDA type subunit 2B)
- HEXA (hexosaminidase subunit alpha)
- NDST1 (N-deacetylase and N-sulfotransferase 1)
- INPP4A (inositol polyphosphate-4-phosphatase type I A)
- KCNA2 (potassium voltage-gated channel subfamily A member 2)
- LETM1 (leucine zipper and EF-hand containing transmembrane protein 1)
- MCC (MCC regulator of Wnt signaling pathway)
- MECP2 (methyl-CpG binding protein 2)
- MEF2C (myocyte enhancer factor 2C)
- NF1 (neurofibromin 1)
- NTF4 (neurotrophin 4)
- PAX6 (paired box 6)
- PEX6 (peroxisomal biogenesis factor 6)
- PMM2 (phosphomannomutase 2)
- PRKCG (protein kinase C gamma)
- PTEN (phosphatase and tensin homolog)
- RALGDS (ral guanine nucleotide dissociation stimulator)
- KDM5A (lysine demethylase 5A)
- RGS7 (regulator of G protein signaling 7)
- SC5D (sterol-C5-desaturase)
- SCN1A (sodium voltage-gated channel alpha subunit 1)
- SCN8A (sodium voltage-gated channel alpha subunit 8)
- SLC2A1 (solute carrier family 2 member 1)
- SURF1 (SURF1 cytochrome c oxidase assembly factor)
- TAF2 (TATA-box binding protein associated factor 2)
- TBCD (tubulin folding cofactor D)
- TH (tyrosine hydroxylase)
- VIP (vasoactive intestinal peptide)
- VRK1 (VRK serine/threonine kinase 1)
- YY1 (YY1 transcription factor)
- ZMYM2 (zinc finger MYM-type containing 2)
- ALDH5A1 (aldehyde dehydrogenase 5 family member A1)
- PDHX (pyruvate dehydrogenase complex component X)
- KDM5C (lysine demethylase 5C)
- H3-4 (H3.4 histone, cluster member)
- H4C3 (H4 clustered histone 3)
- H4C2 (H4 clustered histone 2)
- PRKRA (protein activator of interferon induced protein kinase EIF2AK2)
- SYNGAP1 (synaptic Ras GTPase activating protein 1)
- CACNA1G (calcium voltage-gated channel subunit alpha1 G)
- AP4M1 (adaptor related protein complex 4 subunit mu 1)
- NRXN1 (neurexin 1)
- HDAC4 (histone deacetylase 4)
- SRGAP3 (SLIT-ROBO Rho GTPase activating protein 3)
- ZBTB40 (zinc finger and BTB domain containing 40)
- FRY (FRY microtubule binding protein)
- CNKSR1 (connector enhancer of kinase suppressor of Ras 1)
- STAG1 (STAG1 cohesin complex component)
- DEAF1 (DEAF1 transcription factor)
- RAI1 (retinoic acid induced 1)
- CHL1 (cell adhesion molecule L1 like)
- ASCC3 (activating signal cointegrator 1 complex subunit 3)
- CAPN10 (calpain 10)
- ERLIN2 (ER lipid raft associated 2)
- MAN1B1 (mannosidase alpha class 1B member 1)
- KDM6B (lysine demethylase 6B)
- CIC (capicua transcriptional repressor)
- MED13L (mediator complex subunit 13L)
- AP4E1 (adaptor related protein complex 4 subunit epsilon 1)
- SIN3A (SIN3 transcription regulator family member A)
- SETBP1 (SET binding protein 1)
- KIFBP (kinesin family binding protein)
- DISC1 (DISC1 scaffold protein)
- SCAPER (S-phase cyclin A associated protein in the ER)
- LARP7 (La ribonucleoprotein 7, transcriptional regulator)
- TMCO1 (transmembrane and coiled-coil domains 1)
- AHI1 (Abelson helper integration site 1)
- GON4L (gon-4 like)
- PHIP (PHIP subunit of CUL4-Ring ligase complex)
- UBR7 (ubiquitin protein ligase E3 component n-recognin 7)
- LINS1 (lines homolog 1)
- BBS7 (Bardet-Biedl syndrome 7)
- ELP2 (elongator acetyltransferase complex subunit 2)
- ZCCHC8 (zinc finger CCHC-type containing 8)
- TRMT1 (tRNA methyltransferase 1)
- RABL6 (RAB, member RAS oncogene family like 6)
- POLR3B (RNA polymerase III subunit B)
- PECR (peroxisomal trans-2-enoyl-CoA reductase)
- WDR45B (WD repeat domain 45B)
- INPP5E (inositol polyphosphate-5-phosphatase E)
- SNX14 (sorting nexin 14)
- SLC4A10 (solute carrier family 4 member 10)
- CHD8 (chromodomain helicase DNA binding protein 8)
- STRA6 (signaling receptor and transporter of retinol STRA6)
- NSD1 (nuclear receptor binding SET domain protein 1)
- TMEM135 (transmembrane protein 135)
- TSEN34 (tRNA splicing endonuclease subunit 34)
- SRD5A3 (steroid 5 alpha-reductase 3)
- L2HGDH (L-2-hydroxyglutarate dehydrogenase)
- NAA15 (N-alpha-acetyltransferase 15, NatA auxiliary subunit)
- TTI2 (TELO2 interacting protein 2)
- TSEN2 (tRNA splicing endonuclease subunit 2)
- COL18A1 (collagen type XVIII alpha 1 chain)
- DOCK8 (dedicator of cytokinesis 8)
- COQ5 (coenzyme Q5, methyltransferase)
- ACBD6 (acyl-CoA binding domain containing 6)
- HYCC1 (hyccin PI4KA lipid kinase complex subunit 1)
- CNDP1 (carnosine dipeptidase 1)
- MFSD2A (MFSD2 lysolipid transporter A, lysophospholipid)
- PRRT2 (proline rich transmembrane protein 2)
- C12orf57 (chromosome 12 open reading frame 57)
- ZNF526 (zinc finger protein 526)
- RAB39B (RAB39B, member RAS oncogene family)
- ARL14EP (ARF like GTPase 14 effector protein)
- METTL23 (methyltransferase 23, arginine)
- UROC1 (urocanate hydratase 1)
- PTCHD1 (patched domain containing 1)
- CCBE1 (collagen and calcium binding EGF domains 1)
- TSEN54 (tRNA splicing endonuclease subunit 54)
- KANSL1 (KAT8 regulatory NSL complex subunit 1)
- LAMA1 (laminin subunit alpha 1)
- WDR62 (WD repeat domain 62)
- KIF7 (kinesin family member 7)

Score below 0.1, mostly text-mined (21):
AGTR2, CD38, AFF2, PTCH1, SCN2A, SNRPN, CDKL5, EZR, RNF113A, WASF1, NRXN3, TUBB3, SLC9A6, AP4B1, SHANK1, RAB40C, PLEKHG2, NTNG2, BHLHE23, NALCN, RAB40AL

Disease: Profound Mental Retardation
UMLS: C0020796
